# MICAL2

Organism: Homo sapiens
Source: miEAA, miRTarBase mature

microRNAs (59):
- hsa-miR-124-3p
- hsa-miR-146a-5p
- hsa-miR-146b-5p
- hsa-miR-185-5p
- hsa-miR-1908-5p
- hsa-miR-1911-3p
- hsa-miR-197-5p
- hsa-miR-25-5p
- hsa-miR-3132
- hsa-miR-3150b-3p
- hsa-miR-3170
- hsa-miR-342-5p
- hsa-miR-3529-5p
- hsa-miR-3614-5p
- hsa-miR-3692-5p
- hsa-miR-379-5p
- hsa-miR-4251
- hsa-miR-4253
- hsa-miR-4293
- hsa-miR-4306
- hsa-miR-4324
- hsa-miR-4325
- hsa-miR-4329
- hsa-miR-4436a
- hsa-miR-4466
- hsa-miR-4644
- hsa-miR-4664-5p
- hsa-miR-4730
- hsa-miR-4740-5p
- hsa-miR-4773
- hsa-miR-4784
- hsa-miR-5000-3p
- hsa-miR-5090
- hsa-miR-5188
- hsa-miR-5572
- hsa-miR-5580-5p
- hsa-miR-5739
- hsa-miR-589-5p
- hsa-miR-6502-3p
- hsa-miR-663a
- hsa-miR-6731-5p
- hsa-miR-6737-5p
- hsa-miR-675-5p
- hsa-miR-6758-5p
- hsa-miR-6760-5p
- hsa-miR-6775-5p
- hsa-miR-6786-3p
- hsa-miR-6787-5p
- hsa-miR-6812-5p
- hsa-miR-6819-5p
- hsa-miR-6850-5p
- hsa-miR-6855-5p
- hsa-miR-6856-5p
- hsa-miR-6857-3p
- hsa-miR-6862-5p
- hsa-miR-6881-5p
- hsa-miR-7153-5p
- hsa-miR-744-5p
- hsa-miR-8085
